# MSpap

Organism: Caenorhabditis elegans
Source: Alliance of Genome Resources curated wild-type expression

embryonic cell

Genes expressed here (5):
- elt-6 (Transcription factor elt-6): (Nematoda Life Stage, in situ reporter) PMID:11532911
- med-1 (GATA-type domain-containing protein): (Nematoda Life Stage, in situ reporter) PMID:11463373
- pha-4 (Defective pharyngeal development protein 4): (Nematoda Life Stage, immunohistochemistry) PMID:9649499
- gsr-1 (Glutathione reductase, mitochondrial): (Nematoda Life Stage, in situ reporter) PMID:27117030
- egl-18 (Putative transcription factor egl-18): (Nematoda Life Stage, in situ reporter) PMID:11532911

Identifier: WBbt:0006034
Parent terms: is a embryonic cell
